TMEM51-AS1 (Homo sapiens): relations recorded in MSigDB transcription factor motif sets

TMEM51-AS1 has its expression controlled by HNF1A; LEF1; MAZ.